# Hypertrophic cardiomyopathy (HCM)

Organism: Homo sapiens
Source: miEAA, miRPathDB KEGG mature

microRNAs (25):
- hsa-let-7c-5p
- hsa-let-7i-3p
- hsa-miR-1-3p
- hsa-miR-133a-3p
- hsa-miR-208b-3p
- hsa-miR-223-3p
- hsa-miR-29a-3p
- hsa-miR-29b-3p
- hsa-miR-3661
- hsa-miR-3682-3p
- hsa-miR-3690
- hsa-miR-378b
- hsa-miR-378d
- hsa-miR-378e
- hsa-miR-378f
- hsa-miR-378h
- hsa-miR-378i
- hsa-miR-422a
- hsa-miR-450a-2-3p
- hsa-miR-4720-5p
- hsa-miR-4799-3p
- hsa-miR-5009-5p
- hsa-miR-5588-5p
- hsa-miR-597-3p
- hsa-miR-8058
